regulation of cell motility (GO:2000145)
Caenorhabditis elegans, WormEnrichr library GO Biological Process GeneRIF Predicted zscore

Set type: genes predicted for the term from their co-expression with genes already linked to it

Genes (200):
ceh-20 gei-4 let-526 W03G11.4 klc-2 sdn-1 Y67D8C.9 F26F12.3 sor-1 tbb-4 fmi-1 grdn-1 hbl-1 F53B3.5 set-16 sup-37 gogo-1 unc-5 pros-1 Y119C1B.10 ttyh-1 syg-2 zag-1 B0250.12 F14B4.1
F47G4.4 F35D2.3 pkn-1 unc-84 F52G3.1 cdc-25.2 ncx-3 syd-1 mig-38 dip-2 rig-1 skr-21 hmr-1 zfp-1 crb-1 scd-1 syd-2 egl-30 Y71A12B.18 pha-4 ddr-1 eya-1 tol-1 nhr-46 T28B8.1
ain-2 col-121 F20C5.6 egl-46 mec-8 F57G12.1 eva-1 fbxc-51 ags-3 ten-1 lin-66 F07A5.4 ceh-58 hpk-1 rsf-1 C06B8.7 F33G12.6 spc-1 vab-3 ZK484.3 dep-1 nab-1 C52B9.8 efn-4 lron-11
bed-2 nlr-1 unc-70 cdh-9 K10C3.4 mls-2 fmil-1 cbp-1 inx-3 afd-1 mig-10 faxc-1 F57A8.1 mig-15 atf-2 cfz-2 cutl-16 unc-6 ceh-48 tsp-17 jmjd-3.1 Y39G10AR.11 egl-27 mab-20 daf-19
arrd-25 cwn-2 elks-1 cst-1 prkl-1 gldi-4 syd-9 M03D4.4 ptp-3 C05E11.3 EEED8.15 sup-26 F58H1.5 C17H11.6 T09B4.5 B0228.6 coh-1 C05D9.7 W04A8.4 lgl-1 nsy-1 ldb-1 lrch-1 F46H5.4 C29H12.6
epc-1 sup-12 ftt-2 Y64G10A.7 ceh-6 T24B8.3 agr-1 R02D5.1 ifa-3 atf-6 madd-2 dct-1 fox-1 ced-11 dpy-27 dsh-1 pxd-1 arrd-4 unc-44 ddr-2 plx-2 F38B6.6 epn-1 dlg-1 mig-13
cey-1 inso-1 ebax-1 hmp-1 flcn-1 dpy-17 skr-19 hmg-11 ina-1 chd-3 epg-7 kal-1 hmg-1.2 mbk-2 toca-1 nhr-25 magi-1 F59C12.3 cls-3 ncam-1 dyf-7 pat-9 pbrm-1 miz-1 dgn-1
dpy-21 zig-10 hst-3.2 elt-6 bet-2 ttbk-7 C16H3.3 unc-73 cnt-2 T26C12.3 somi-1 vab-15 K01A2.3 set-19 igcm-3 baz-2 sax-3 rgs-1 C35E7.4 F33E2.5 mig-2 chd-7 ZK287.1 rabr-1 K09F5.6
